PMC10349856-41540 2023 294 MOESM1 ESM.pdf-12-STAT2 STAT2
Homo sapiens, Enrichr library Rummagene transcription factors

Study: PMC10349856
Set type: gene sets mined from supplementary tables of open-access papers
Resource: https://rummagene.com/

Genes (16):
TLR2, STAT3, TGFB1, TGFBR1, TBK1, TAB2, TLR5, TNFAIP3, TNF, TICAM1, HNF4A, TLR4, SYK, TAB1, TIRAP, TICAM2
